establishment of mitotic spindle localization (GO:0040001)
Mus musculus, miEAA, GO Annotations indirect mature

microRNAs (8):
- mmu-miR-677-5p
- mmu-miR-17-5p
- mmu-miR-205-5p
- mmu-miR-377-3p
- mmu-miR-223-3p
- mmu-miR-9-5p
- mmu-miR-15a-5p
- mmu-miR-26a-5p
